Organism: Bos taurus
Source: Gene Ontology annotations
Aspect: biological process
Evidence codes: IBA biological aspect of ancestor; IEA electronic annotation; ISS sequence or structural similarity

Genes annotated directly (11):
- SMG8 (SMG8 nonsense mediated mRNA decay factor): involved in, IEA; ISS; IBA
- F1MLM3: involved in, IBA
- PNRC2 (proline rich nuclear receptor coactivator 2): involved in, ISS; IBA; IEA
- NCBP2 (nuclear cap binding protein subunit 2): involved in, IEA; ISS
- PYM1 (PYM homolog 1, exon junction complex associated factor): involved in, ISS
- SMG9 (SMG9 nonsense mediated mRNA decay factor): involved in, IEA; IBA
- UPF1 (UPF1 RNA helicase and ATPase): involved in, IEA; IBA
- SMG6 (SMG6 nonsense mediated mRNA decay factor): involved in, IBA; IEA
- EIF3E (eukaryotic translation initiation factor 3 subunit E): involved in, ISS
- MAGOH (mago homolog, exon junction complex subunit): involved in, IBA; IEA
- MAGOHB (mago homolog B, exon junction complex subunit): involved in, IBA; IEA

Genes annotated directly: involved in, IEA (10):
- A0AAA9RYL9
- CTIF (cap binding complex dependent translation initiation factor)
- DCP2 (decapping mRNA 2)
- EIF4A3 (eukaryotic translation initiation factor 4A3)
- LOC132342969 (regulator of nonsense transcripts 3A-like)
- NCBP1 (nuclear cap binding protein subunit 1)
- SMG1 (SMG1 nonsense mediated mRNA decay associated PI3K related kinase)
- UPF2 (UPF2 regulator of nonsense mediated mRNA decay)
- UPF3A (UPF3A regulator of nonsense mediated mRNA decay)
- UPF3B (UPF3B regulator of nonsense mediated mRNA decay)

Further genes annotated to more specific terms (2):
SKIC3, SKIC8

GO term: nuclear-transcribed mRNA catabolic process, nonsense-mediated decay
The nonsense-mediated decay pathway for nuclear-transcribed mRNAs degrades mRNAs in which an amino-acid codon has changed to a nonsense codon; this prevents the translation of such mRNAs into truncated, and potentially harmful, proteins.
Identifier: GO:0000184
Synonyms: mRNA breakdown, nonsense-mediated decay; mRNA catabolic process, nonsense-mediated; mRNA catabolism, nonsense-mediated; mRNA degradation, nonsense-mediated decay; nonsense-mediated mRNA decay; nuclear mRNA catabolic process, nonsense-mediated decay
Parent terms: is a nuclear-transcribed mRNA catabolic process
Child terms with annotated genes: nuclear-transcribed mRNA catabolic process, 3'-5' exonucleolytic nonsense-mediated decay (2)
